Factor: prd (paired)
Species: Drosophila melanogaster
Database: ChIP-Atlas target genes
Method: ChIP-seq peaks within 1 kb of the transcription start site, averaged over public experiments; at most 1,000 genes are listed

Genes ranked by mean peak score (21):
ORY CG43711 chn CG13306 CG4293 Appl for pk CG42680 Argk2 Gp150 cib Trx2 Tpi Ptx1 mtd mtSSB Tim17b1 CG13912 CG12986 CG43844
